Organism: Homo sapiens
Source: Alliance of Genome Resources disease annotations
Evidence codes: IAGP association of genotype and phenotype; IDA direct assay; IEA electronic annotation; IEP expression pattern; IMP mutant phenotype

Associated genes (135):
- HNF1A (HNF1 homeobox A): implicated, IAGP PMID:31825269
- SERPINA1 (serpin family A member 1): marker, IEP PMID:1852102
- TLR3 (toll like receptor 3): marker via orthology, IEA based on Tlr3 (Rno)
- ACE (angiotensin I converting enzyme): implicated, IAGP PMID:20044877
- ISCU (iron-sulfur cluster assembly enzyme): marker, IEP PMID:22840297
- PEG10 (paternally expressed 10): marker, IEP PMID:37464405; IEP PMID:22137777; IEP PMID:25526181
- FASLG (Fas ligand): implicated, IAGP PMID:30066360
- APELA (apelin receptor early endogenous ligand): implicated via orthology, IEA based on Apela (Mmu)
- F3 (coagulation factor III, tissue factor): marker, IEP PMID:19736615
- MIR1233-1 (microRNA 1233-1): marker, IEP PMID:25017274
- CORIN (corin, serine peptidase): implicated, IAGP
- ATP2B1 (ATPase plasma membrane Ca2+ transporting 1): marker, IEP PMID:36477942
- ITPR3 (inositol 1,4,5-trisphosphate receptor type 3): marker, IEP PMID:36477942
- CLU (clusterin): implicated, IAGP PMID:15925890
- CUBN (cubilin): marker, IEP PMID:32682061
- CYP11B2 (cytochrome P450 family 11 subfamily B member 2): implicated, IAGP PMID:15569322
- KISS1 (KiSS-1 metastasis suppressor): marker, IEP PMID:16952198
- RYR3 (ryanodine receptor 3): marker, IEP PMID:36477942
- MIR210 (microRNA 210): marker, IEP PMID:21388517; IEP PMID:27746364; IEP PMID:22840297; 2 more
- ATP2B2 (ATPase plasma membrane Ca2+ transporting 2): marker, IEP PMID:36477942
- PDCD1 (programmed cell death 1): marker, IEP PMID:27277012 | marker via orthology, IEA based on Pdcd1 (Rno)
- GATA2 (GATA binding protein 2): marker, IEP PMID:30659233
- REN (renin): marker, IEP PMID:683663
- AGT (angiotensinogen): implicated, IMP PMID:20530295; IAGP PMID:8513325
- F2 (coagulation factor II, thrombin): implicated, IAGP PMID:16246971
- CREBBP (CREB binding lysine acetyltransferase): marker, IEP PMID:33625689
- HP (haptoglobin): implicated, IAGP PMID:16879055 | marker, IEP PMID:17220952
- F5 (coagulation factor V): implicated, IAGP PMID:16246971
- CD40LG (CD40 ligand): implicated via orthology, IEA based on Cd40lg (Rno) | marker, IEP PMID:23241952
- GSN (gelsolin): marker, IEP PMID:24239294
- CD274 (CD274 molecule): marker via orthology, IEA based on Cd274 (Rno)
- SLC2A1 (solute carrier family 2 member 1): marker, IEP PMID:22840297
- DAB2IP (DAB2 interacting protein): marker, IEP PMID:25604087
- EBAG9 (estrogen receptor binding site associated antigen 9): marker, IEP PMID:17845206
- CYP2R1 (cytochrome P450 family 2 subfamily R member 1): marker, IEP PMID:22871339; IEP PMID:32682061; IEP PMID:36477942
- H19 (H19 imprinted maternally expressed transcript): marker, IEP PMID:29522949 | marker via orthology, IEA based on H19 (Rno)
- IL1RN (interleukin 1 receptor antagonist): marker, IEP PMID:21126355
- ROBO1 (roundabout guidance receptor 1): marker, IEP PMID:22262697
- MIR216A (microRNA 216a): marker via orthology, IEA based on Mir216a (Rno)
- ICAM1 (intercellular adhesion molecule 1): implicated via orthology, IEA based on Icam1 (Rno)
- FABP4 (fatty acid binding protein 4): marker, IEP PMID:19573524
- IDO1 (indoleamine 2,3-dioxygenase 1): implicated via orthology, IEA based on Ido1 (Mmu)
- GSTP1 (glutathione S-transferase pi 1): implicated, IAGP PMID:11826024
- STOX1 (storkhead box 1): implicated, IMP PMID:23357179; IAGP PMID:15806103; IAGP
- RBP4 (retinol binding protein 4): marker, IEP PMID:21299359; IEP PMID:21173508
- GC (GC vitamin D binding protein): marker, IEP PMID:32682061
- GPX4 (glutathione peroxidase 4): marker, IEP PMID:18852388; IEP PMID:20303587
- COMT (catechol-O-methyltransferase): implicated via orthology, IEA based on Comt (Mmu)
- SERPINF2 (serpin family F member 2): marker, IEP PMID:1334334
- CD46 (CD46 molecule): implicated, IAGP PMID:21445332
- ITPR2 (inositol 1,4,5-trisphosphate receptor type 2): marker, IEP PMID:36477942
- ERBB2 (erb-b2 receptor tyrosine kinase 2): marker, IEP PMID:9158311
- KCNN4 (potassium calcium-activated channel subfamily N member 4): marker, IEP PMID:23261940
- EPHX1 (epoxide hydrolase 1): implicated, IAGP PMID:11283205
- TRPV6 (transient receptor potential cation channel subfamily V member 6): marker, IEP PMID:36477942
- ESR2 (estrogen receptor 2): implicated, IAGP PMID:15894829
- PDE5A (phosphodiesterase 5A): implicated via orthology, IEA based on Pde5a (Rno)
- LEPR (leptin receptor): marker via orthology, IEA based on Lepr (Rno)
- CHI3L1 (chitinase 3 like 1): marker, IEP PMID:18054022
- AKR1C3 (aldo-keto reductase family 1 member C3): marker via orthology, IEA based on Akr1c3 (Rno) | marker, IEP PMID:19681734
- PTGS1 (prostaglandin-endoperoxide synthase 1): implicated via orthology, IEA based on Ptgs1 (Mmu)
- PPARG (peroxisome proliferator activated receptor gamma): implicated, IDA PMID:15562025
- VEGFA (vascular endothelial growth factor A): marker, IEP PMID:22840297 | implicated, IAGP PMID:16517614
- LCN2 (lipocalin 2): marker, IEP PMID:23957217
- EPAS1 (endothelial PAS domain protein 1): marker, IEP PMID:11159352
- PROC (protein C, inactivator of coagulation factors Va and VIIIa): implicated, IDA PMID:9065198
- F2R (coagulation factor II thrombin receptor): marker, IEP PMID:12161502
- ATP2B4 (ATPase plasma membrane Ca2+ transporting 4): marker, IEP PMID:36477942
- NR1H3 (nuclear receptor subfamily 1 group H member 3): marker, IEP PMID:20655109; IEP PMID:28352810
- ROBO4 (roundabout guidance receptor 4): marker, IEP PMID:22262697
- FLT1 (fms related receptor tyrosine kinase 1): implicated, IDA PMID:15472115 | marker, IEP PMID:22262697
- GATM (glycine amidinotransferase): marker, IEP PMID:31991880
- CYP2J2 (cytochrome P450 family 2 subfamily J member 2): implicated via orthology, IEA based on Cyp2j4 (Rno) | marker, IEP PMID:23155181
- HIF1A (hypoxia inducible factor 1 subunit alpha): marker, IEP PMID:22840297
- PML (PML nuclear body scaffold): marker, IEP PMID:20228380
- FAS (Fas cell surface death receptor): implicated, IAGP PMID:15695771; IAGP PMID:30066360
- PGF (placental growth factor): marker via orthology, IEA based on Pgf (Rno) | marker, IEP PMID:21756887
- EDN2 (endothelin 2): marker, IEP PMID:9015697
- TNFRSF1B (TNF receptor superfamily member 1B): implicated, IDA PMID:21505354
- MIR155 (microRNA 155): marker, IEP PMID:28700503
- C3 (complement C3): implicated via orthology, IEA based on C3 (Rno)
- ATP2B3 (ATPase plasma membrane Ca2+ transporting 3): marker, IEP PMID:36477942
- CD40 (CD40 molecule): marker, IEP PMID:19221099
- CST3 (cystatin C): marker, IEP PMID:18197549
- NOTCH2 (notch receptor 2): implicated via orthology, IEA based on Notch2 (Mmu)
- MIR152 (microRNA 152): marker via orthology, IEA based on Mir152 (Rno)
- CYP24A1 (cytochrome P450 family 24 subfamily A member 1): marker, IEP PMID:22871339; IEP PMID:36477942
- GPX3 (glutathione peroxidase 3): marker, IEP PMID:18852388; IEP PMID:20303587; IEP PMID:28705740
- ARID1A (AT-rich interaction domain 1A): marker, IEP PMID:32529396
- CCN3 (cellular communication network factor 3): marker, IEP PMID:16675545
- GAMT (guanidinoacetate N-methyltransferase): marker, IEP PMID:31991880
- TIMP1 (TIMP metallopeptidase inhibitor 1): marker, IEP PMID:17083831
- MIR126 (microRNA 126): marker, IEP PMID:30659233
- VDR (vitamin D receptor): marker, IEP PMID:22871339; IEP PMID:32682061; IEP PMID:36477942
- UTS2 (urotensin 2): marker, IEP PMID:15866083
- ASB4 (ankyrin repeat and SOCS box containing 4): implicated via orthology, IEA based on Asb4 (Mmu)
- ADD1 (adducin 1): marker, IEP PMID:19731222
- MIR144 (microRNA 144): marker, IEP PMID:25017274
- TFPI (tissue factor pathway inhibitor): marker, IEP PMID:10078579
- TLR4 (toll like receptor 4): marker, IEP PMID:16157088
- SERPINE1 (serpin family E member 1): marker, IEP PMID:16952198
- ITGAM (integrin subunit alpha M): implicated, IAGP PMID:33539617 | marker, IEP PMID:18437152; IEP PMID:32014817
- TNF (tumor necrosis factor): implicated, IAGP PMID:15901845 | marker via orthology, IEA based on Tnf (Rno)
- ENG (endoglin): marker, IEP PMID:23460287 | implicated via orthology, IEA based on Eng (Rno)
- CYP27B1 (cytochrome P450 family 27 subfamily B member 1): marker, IEP PMID:22871339; IEP PMID:36477942
- HSD11B1 (hydroxysteroid 11-beta dehydrogenase 1): implicated, IAGP PMID:23659736
- ENTPD1 (ectonucleoside triphosphate diphosphohydrolase 1): marker, IEP PMID:17469012
- ACVR2B (activin A receptor type 2B): marker, IEP PMID:27176145
- GPX1 (glutathione peroxidase 1): marker, IEP PMID:18852388; IEP PMID:20303587; IEP PMID:28705740
- DNAH8 (dynein axonemal heavy chain 8): marker, IEP PMID:36477942
- MMP9 (matrix metallopeptidase 9): marker, IEP PMID:17083831
- RYR1 (ryanodine receptor 1): marker, IEP PMID:36477942
- LEP (leptin): marker via orthology, IEA based on Lep (Rno)
- TRPV5 (transient receptor potential cation channel subfamily V member 5): marker, IEP PMID:36477942
- CALB1 (calbindin 1): marker, IEP PMID:36477942
- RYR2 (ryanodine receptor 2): marker, IEP PMID:36477942
- PLAUR (plasminogen activator, urokinase receptor): marker, IEP PMID:21722073
- MIR148A (microRNA 148a): marker via orthology, IEA based on Mir148a (Rno)
- IL6 (interleukin 6): marker via orthology, IEA based on Il6 (Rno)
- CDKN1C (cyclin dependent kinase inhibitor 1C): implicated via orthology, IEA based on Cdkn1c (Mmu)
- ALB (albumin): marker, IEP PMID:21923989
- PECAM1 (platelet and endothelial cell adhesion molecule 1): implicated, IDA PMID:22534418
- ITPR1 (inositol 1,4,5-trisphosphate receptor type 1): marker, IEP PMID:36477942
- MIR423 (microRNA 423): marker, IEP PMID:30587375
- OGG1 (8-oxoguanine DNA glycosylase): marker, IEP PMID:36477942
- CCL5 (C-C motif chemokine ligand 5): marker via orthology, IEA based on Ccl5 (Rno)
- HLA-A (major histocompatibility complex, class I, A): implicated, IAGP PMID:19727231; IAGP PMID:33126849
- EBI3 (Epstein-Barr virus induced 3): marker via orthology, IEA based on Ebi3 (Rno)
- PTPN2 (protein tyrosine phosphatase non-receptor type 2): marker, IEP PMID:27746364
- S100G (S100 calcium binding protein G): marker, IEP PMID:36477942
- HLA-DQB1 (major histocompatibility complex, class II, DQ beta 1): implicated, IAGP PMID:10960630
- MMP2 (matrix metallopeptidase 2): marker, IEP PMID:17083831
- ITGA4 (integrin subunit alpha 4): marker via orthology, IEA based on Itga4 (Rno)
- NOS3 (nitric oxide synthase 3): marker via orthology, IEA based on Nos3 (Rno)
- MIR520A (microRNA 520a): marker, IEP PMID:25017274

Shown not to apply (2):
- CD46 : not implicated, IAGP PMID:25710174
- STOX1 : not implicated, IAGP PMID:17617193

Further genes annotated to more specific terms (8):
- ACVR1 (activin A receptor type 1)
- ADAMTS13 (ADAM metallopeptidase with thrombospondin type 1 motif 13)
- AHSP (alpha hemoglobin stabilizing protein)
- APEX1 (apurinic/apyrimidinic endodeoxyribonuclease 1)
- COL4A2 (collagen type IV alpha 2 chain)
- ERAP1 (endoplasmic reticulum aminopeptidase 1)
- ERAP2 (endoplasmic reticulum aminopeptidase 2)
- LNPEP (leucyl and cystinyl aminopeptidase)

Disease: pre-eclampsia
A hypertension occurring during pregnancy characterized by large amounts of protein in the urine (proteinuria) and edema, usually by the last trimester of pregnancy.
Identifier: DOID:10591
Synonyms: edema proteinuria hypertension gestosis; EPH complex; EPH Gestosis; gestational hypertension; hypertension induced by pregnancy; PEE
Parent terms: is a Pregnancy-Induced Hypertension
Child terms with annotated genes: mild pre-eclampsia (1); severe pre-eclampsia (17); eclampsia (1)
